Compound: INDIRUBIN-3'-MONOXIME
Species: Homo sapiens
Database: DSigDB
Evidence: PubChem bioassay activity

Targets (25):
- STK16 (serine/threonine kinase 16)
- EHMT2 (euchromatic histone lysine methyltransferase 2): Potency 8.9125 uM
- MPHOSPH8 (M-phase phosphoprotein 8): Potency 6.3096 uM; Potency 7.5193 uM
- PRKN (parkin RBR E3 ubiquitin protein ligase): Potency 10.3225 uM
- ARSA (arylsulfatase A): Potency 10.691 uM
- SLK (STE20 like kinase)
- CYP2D6 (cytochrome P450 family 2 subfamily D member 6 (gene/pseudogene)): Potency 31.6228 uM
- CLK3 (CDC like kinase 3)
- GLS (glutaminase): Potency 11.2202 uM
- HTT (huntingtin): Potency 0.631 uM; Potency 1.4125 uM
- SMN2 (survival of motor neuron 2, centromeric): Potency 12.5893 uM; Potency 14.1254 uM
- PKM (pyruvate kinase M1/2): Potency 12.5893 uM
- CBX1 (chromobox 1): Potency 3.9811 uM
- MAPK1 (mitogen-activated protein kinase 1): Potency 10.0 uM
- MAP3K5 (mitogen-activated protein kinase kinase kinase 5)
- ATXN2 (ataxin 2): Potency 25.1189 uM
- CYP1A2 (cytochrome P450 family 1 subfamily A member 2)
- TP53 (tumor protein p53): Potency 25.1189 uM
- MAPT (microtubule associated protein tau): Potency 0.5623 uM; Potency 0.7079 uM; Potency 1.5849 uM; Potency 2.8184 uM
- NPC1 (NPC intracellular cholesterol transporter 1): Potency 4.6109 uM
- CYP3A4 (cytochrome P450 family 3 subfamily A member 4): Potency 7.9433 uM
- PAK6 (p21 (RAC1) activated kinase 6)
- PAK5 (p21 (RAC1) activated kinase 5)
- YES1 (YES proto-oncogene 1, Src family tyrosine kinase): Potency 0.7723 uM
- CYP2C19 (cytochrome P450 family 2 subfamily C member 19): Potency 6.3096 uM
